# peripheral nervous system development

Organism: Danio rerio
Source: Gene Ontology annotations
Aspect: biological process
Evidence codes: IBA biological aspect of ancestor; IEA electronic annotation; IEP expression pattern; IGI genetic interaction; IMP mutant phenotype

The process whose specific outcome is the progression of the peripheral nervous system over time, from its formation to the mature structure. The peripheral nervous system is one of the two major divisions of the nervous system. Nerves in the PNS connect the central nervous system (CNS) with sensory organs, other organs, muscles, blood vessels and glands.

Genes annotated directly (16):
- cdh2 (cadherin 2, type 1, N-cadherin (neuronal)): acts upstream of or within, IMP PMID:15108318
- tfap2a (transcription factor AP-2 alpha): acts upstream of or within, IMP PMID:14534139; IMP PMID:14985255
- dlx2a (distal-less homeobox 2a): acts upstream of or within, IMP PMID:18158147
- sema3d (sema domain, immunoglobulin domain (Ig), short basic domain, secreted, (semaphorin) 3D): acts upstream of or within, IMP PMID:16280593
- si:dkey-16j16.4 (si:dkey-16j16.4): involved in, IBA
- fgf8a (fibroblast growth factor 8a): acts upstream of or within, IGI with ZFIN:ZDB-GENO-070430-6 PMID:17215310; IGI with ZFIN:ZDB-MRPHLNO-041109-5, ZFIN:ZDB-MRPHLNO-041109-6, ZFIN:ZDB-MRPHLNO-050818-3 PMID:17215310
- foxd3 (forkhead box D3): acts upstream of or within, IMP PMID:16364284
- ntf3 (neurotrophin 3): acts upstream of or within, IMP PMID:11023682
- gfi1ab (growth factor independent 1A transcription repressor b): acts upstream of or within, IEP PMID:14678828
- fgf3 (fibroblast growth factor 3): acts upstream of or within, IGI with ZFIN:ZDB-GENO-070430-6 PMID:17215310; IGI with ZFIN:ZDB-MRPHLNO-041109-5, ZFIN:ZDB-MRPHLNO-041109-6, ZFIN:ZDB-MRPHLNO-050818-3 PMID:17215310
- nrg1 (neuregulin 1): involved in, IBA
- sox3 (SRY-box transcription factor 3): acts upstream of or within, IGI with ZFIN:ZDB-MRPHLNO-050208-1, ZFIN:ZDB-MRPHLNO-050208-2, ZFIN:ZDB-MRPHLNO-100527-3 PMID:21215261; IMP PMID:21215261
- pax2b (paired box 2b): acts upstream of or within, IGI with ZFIN:ZDB-GENO-980202-981, ZFIN:ZDB-MRPHLNO-050208-1, ZFIN:ZDB-MRPHLNO-050208-2, ZFIN:ZDB-MRPHLNO-050209-2 PMID:21215261
- notch1a (notch receptor 1a): involved in, IEA
- pax8 (paired box 8): acts upstream of or within, IGI with ZFIN:ZDB-GENO-980202-981, ZFIN:ZDB-MRPHLNO-050208-1, ZFIN:ZDB-MRPHLNO-050208-2, ZFIN:ZDB-MRPHLNO-050209-2 PMID:21215261; IGI with ZFIN:ZDB-MRPHLNO-050208-1, ZFIN:ZDB-MRPHLNO-050208-2, ZFIN:ZDB-MRPHLNO-100527-3 PMID:21215261
- neurog1 (neurogenin 1): involved in, IMP PMID:12413897

Further genes annotated to more specific terms (29):
isl1a, gle1, dock1, adgrg6, adcy6a, her4.4, adgrg1, il7r, adcy6b, lama2, notch1b, pard3ab, hdac1, her4.3, her4.2, smn1, dpysl3, ngly1, gdnfa, ssbp3a, nkx2.2a, her4.5, ypel3, nsfa, slc16a2,
dpysl2b, six1b, erbb3b, chd7

Identifier: GO:0007422
Parent terms: is a system development; is a animal gross anatomical part developmental process; part of nervous system development
Child terms with annotated genes: Schwann cell differentiation (15); postganglionic parasympathetic fiber development (1); peripheral nervous system neuron differentiation (17)
